Clonazepam
Homo sapiens, Harmonizome dataset DrugBank Drug Targets

1,3-Dihydro-2H-1,4-benzodiazepin-2-one in which the hydrogens at positions 5 and 7 are substituted by 2-chlorophenyl and nitro groups, respectively. It is used in the treatment of all types of epilepsy and seizures, as well as myoclonus and associated abnormal movements, and panic disorders. However, its use can be limited by the development of tolerance and by sedation. (Chemical Entities of Biological Interest Ontology, CHEBI_3756)

Link: http://www.drugbank.ca/drugs/DB01068
Set type: drug
Association: protein-drug associations by manual literature curation
Measurement: association by literature curation

Genes (20):
- ALB (albumin)
- CYP2E1 (cytochrome P450 family 2 subfamily E member 1)
- GABRA1 (gamma-aminobutyric acid type A receptor subunit alpha1)
- GABRA2 (gamma-aminobutyric acid type A receptor subunit alpha2)
- GABRA3 (gamma-aminobutyric acid type A receptor subunit alpha3)
- GABRA4 (gamma-aminobutyric acid type A receptor subunit alpha4)
- GABRA5 (gamma-aminobutyric acid type A receptor subunit alpha5)
- GABRA6 (gamma-aminobutyric acid type A receptor subunit alpha6)
- GABRB1 (gamma-aminobutyric acid type A receptor subunit beta1)
- GABRB2 (gamma-aminobutyric acid type A receptor subunit beta2)
- GABRB3 (gamma-aminobutyric acid type A receptor subunit beta3)
- GABRD (gamma-aminobutyric acid type A receptor subunit delta)
- GABRE (gamma-aminobutyric acid type A receptor subunit epsilon)
- GABRG1 (gamma-aminobutyric acid type A receptor subunit gamma1)
- GABRG2 (gamma-aminobutyric acid type A receptor subunit gamma2)
- GABRG3 (gamma-aminobutyric acid type A receptor subunit gamma3)
- GABRP (gamma-aminobutyric acid type A receptor subunit pi)
- GABRQ (gamma-aminobutyric acid type A receptor subunit theta)
- NAT2 (N-acetyltransferase 2)
- TSPO (translocator protein)
